Phenotype: neurogenesis
Species: Danio rerio
Database: ZFIN single-gene phenotypes, by affected structure or process
Description: Generation of cells within the nervous system.
Identifier: GO:0022008
Synonyms: nervous system cell generation
Parent terms: is a cell differentiation; part of nervous system development
Child terms with annotated genes: gliogenesis (58); generation of neurons (356)
Aspect: biological process
Further genes annotated only to more specific terms: 392

Genes whose perturbation gives this phenotype (22):
- nlk1 (nemo-like kinase, type 1): (decreased occurrence) WT + MO1-nlk1 ZDB-PUB-100202-21
- diras1a (DIRAS family GTPase 1a): (disrupted) as8Tg + MO1-diras1a ZDB-PUB-151205-5
- tp73 (tumor protein p73): (disrupted) WT + MO3-tp73 ZDB-PUB-041116-1
- btbd6a (BTB domain containing 6a): (process quality) WT + MO1-btbd6a + MO2-btbd6a ZDB-PUB-100311-1
- sec61a1a (SEC61 translocon subunit alpha 1a): (increased occurrence) sec61a1a<c163/c163> (AB) ZDB-PUB-111011-18
- syf2 (SYF2 pre-mRNA-splicing factor): (disrupted) WT + MO1-syf2 ZDB-PUB-120327-13
- rnf170 (ring finger protein 170): (decreased occurrence) WT + MO3-rnf170 ZDB-PUB-191023-7; (decreased occurrence) WT + MO4-rnf170 ZDB-PUB-191023-7
- wnt1 (wingless-type MMTV integration site family, member 1): (disrupted) WT + MO1-wnt1 ZDB-PUB-050125-4
- pcsk9 (proprotein convertase subtilisin/kexin type 9): (disrupted) WT + MO1-pcsk9 ZDB-PUB-060816-15
- satb2 (SATB homeobox 2): (premature) WT + MO2-satb2 + MO3-satb2 ZDB-PUB-211022-41
- bmp2b (bone morphogenetic protein 2b): (decreased process quality) bmp2b<ta72a/ta72a> (TU) ZDB-PUB-991102-17
- rfng (RFNG O-fucosylpeptide 3-beta-N-acetylglucosaminyltransferase): (disrupted) WT + MO1-rfng + MO2-rfng ZDB-PUB-050125-4
- yap1 (Yes1 associated transcriptional regulator): (disrupted) AB + MO2-yap1 ZDB-PUB-090429-7
- mcrs1 (microspherule protein 1): (disrupted) mcrs1<ck018/ck018> ZDB-PUB-160608-9
- zic2a (zic family member 2 (odd-paired homolog, Drosophila), a): (disrupted) AB + MO3-zic2a ZDB-PUB-080327-9
- bmp5 (bone morphogenetic protein 5): (disrupted) WT + MO1-bmp5 ZDB-PUB-050810-2
- dner (delta/notch like EGF repeat containing): (disrupted) TU + MO1-dner ZDB-PUB-130129-2; (disrupted) TU + MO2-dner ZDB-PUB-130129-2
- tcf7l1b (transcription factor 7 like 1b): (disrupted) WT + MO1-tcf7l1b ZDB-PUB-050125-4
- mib1 (MIB E3 ubiquitin protein ligase 1): (disrupted) mib1<m132/m132> (AB) ZDB-PUB-970210-14; (disrupted) mib1<m178/m178> (AB) ZDB-PUB-970210-14
- cdk10 (cyclin dependent kinase 10): (disrupted) WT + MO1-cdk10 + MO4-tp53 ZDB-PUB-130816-36
- diras1b (DIRAS family GTPase 1b): (disrupted) as8Tg + MO1-diras1b ZDB-PUB-151205-5
- neurog1 (neurogenin 1): (process quality) WT + MO5-neurog1 ZDB-PUB-100311-1
